Gene set: PMC4060771-170289.f1.pdf-445-FLI1 FLI1
Species: Homo sapiens
Database: Enrichr library Rummagene transcription factors
Study: PMC4060771
Set type: gene sets mined from supplementary tables of open-access papers
Resource: https://rummagene.com/

Genes (50):
AMOTL1, ANGPT1, AP1S2, ARHGEF6, BUB1, CALD1, CFAP263, CMTM3, COMT, CSPP1, CTSZ, DARS2, DDR2, DLGAP4, ECM2, ENC1, EXOSC8, FANCI, GIMAP5, HLA-DRB1, HLA-DRB3, HLA-DRB4, HLA-DRB5, ITGA6, JAM3,
LAMA4, LAYN, MAPK10, MCM8, MORC4, NOC2L, PALM2AKAP2, PDLIM3, PLOD2, PRDM1, PREX2, PTPN22, PTPRM, RAB37, RBMS3, RPL35A, S1PR1, SKA3, SLC7A6, SRSF3, ST7L, TNS1, TSC22D3, ZEB1, ZNRF3
